Organism: Rattus norvegicus
Source: Gene Ontology annotations
Aspect: molecular function
Evidence codes: EXP inferred from experiment; IDA direct assay; IEA electronic annotation; ISO sequence orthology; ISS sequence or structural similarity

Genes annotated directly (10):
- Entpd5 (ectonucleoside triphosphate diphosphohydrolase 5): enables, ISS; IEA; ISO
- Entpd1 (ectonucleoside triphosphate diphosphohydrolase 1): enables, IDA PMID:18841405; EXP PMID:22100451; EXP PMID:9221928; EXP PMID:9364474; 2 more
- Entpd2 (ectonucleoside triphosphate diphosphohydrolase 2): enables, EXP PMID:10231370; EXP PMID:11229804; EXP PMID:15362980; IDA PMID:16414200; 4 more
- Cant1 (calcium activated nucleotidase 1): enables, IEA; ISO
- Entpd8 (ectonucleoside triphosphate diphosphohydrolase 8): enables, EXP PMID:17095758; IEA; ISO
- Slc25a42 (solute carrier family 25, member 42): enables, ISS; ISO
- Entpd3 (ectonucleoside triphosphate diphosphohydrolase 3): enables, ISO
- Pgp: enables, ISO
- Alpl: enables, ISS; IEA; ISO
- Adprm (ADP-ribose/CDP-alcohol diphosphatase, manganese-dependent): enables, IEA

GO term: ADP phosphatase activity
Catalysis of the reaction: ADP + H2O = AMP + phosphate + H+.
Identifier: GO:0043262
Synonyms: adenosine-diphosphatase activity
Parent terms: is a nucleoside diphosphate phosphatase activity
